Nascent nephron cell, Embryonic Kidney
Homo sapiens, CellMarker 2.0

Papers: Generation of Human PSC-Derived Kidney Organoids with Patterned Nephron Segments and a De Novo Vascular Network. Cell stem cell 2019 (PMID 31303547)
Tissue: Embryonic Kidney
Condition: normal

Marker genes (5):
- PAX8 (paired box 8): experiment (PMID 31303547)
- EPCAM (epithelial cell adhesion molecule): experiment (PMID 31303547)
- SIX1 (SIX homeobox 1): experiment (PMID 31303547)
- JAG1 (jagged canonical Notch ligand 1): experiment (PMID 31303547)
- LHX1 (LIM homeobox 1): experiment (PMID 31303547)
